chronic myelogenous leukemia, BCR-ABL1 positive
Homo sapiens, Rat Genome Database disease ontology annotations

A chronic myeloid leukemia that is characterized by an abnormally high number of neutrophils and the expression of the BCR-ABL1 fusion gene.

Identifier: DOID:0081088
Synonyms: chronic myelogenous leukemia, BCR/ABL positive; chronic myelogenous leukemia, BCR-ABL positive
Parent terms: is a chronic myeloid leukemia
Evidence codes: EXP inferred from experiment

Genes annotated directly (20):
- ABL1 (ABL proto-oncogene 1, non-receptor tyrosine kinase): EXP from CTD PMID:15604220
- ALOX5 (arachidonate 5-lipoxygenase): EXP from CTD PMID:19503090
- BCR (BCR activator of RhoGEF and GTPase): EXP from CTD PMID:15604220
- BIRC5 (baculoviral IAP repeat containing 5): EXP from CTD PMID:16254145
- BMAL1 (basic helix-loop-helix ARNT like 1): EXP from CTD PMID:16999817
- CA9 (carbonic anhydrase 9): EXP from CTD PMID:17157168
- CRY1 (cryptochrome circadian regulator 1): EXP from CTD PMID:16999817
- CRY2 (cryptochrome circadian regulator 2): EXP from CTD PMID:16999817
- GSTP1 (glutathione S-transferase pi 1): EXP from CTD PMID:20843134
- HMMR (hyaluronan mediated motility receptor): EXP from CTD PMID:17157168
- HSPA5 (heat shock protein family A (Hsp70) member 5): EXP from CTD PMID:23777986
- IFNA2 (interferon alpha 2): EXP from CTD PMID:10520005
- MAPK14 (mitogen-activated protein kinase 14): EXP from CTD PMID:16818652
- PER1 (period circadian regulator 1): EXP from CTD PMID:16999817
- PER2 (period circadian regulator 2): EXP from CTD PMID:16999817
- PER3 (period circadian regulator 3): EXP from CTD PMID:16999817
- PRAME (PRAME nuclear receptor transcriptional regulator): EXP from CTD PMID:17157168
- PRTN3 (proteinase 3): EXP from CTD PMID:17157168
- TERT (telomerase reverse transcriptase): EXP from CTD PMID:17157168
- WT1 (WT1 transcription factor): EXP from CTD PMID:17157168
